Disease: congenital generalized lipodystrophy type 1
Species: Danio rerio
Database: Alliance of Genome Resources disease annotations
Description: A congenital generalized lipodystrophy that has material basis in an autosomal recessive mutation of AGPAT2 on chromosome 9q34.3.
Identifier: DOID:0111135
Synonyms: AGPAT2-related Brunzell syndrome; Berardinelli Seip congenital lipodystrophy type 1; BSCL1; CGL1
Parent terms: is a congenital generalized lipodystrophy
Evidence codes: IEA electronic annotation

Associated genes (1):
- agpat2 (1-acylglycerol-3-phosphate O-acyltransferase 2 (lysophosphatidic acid acyltransferase, beta)): implicated via orthology, IEA based on AGPAT2 (Hsa), Agpat2 (Mmu)
